# Philadelphia chromosome negative chronic myelogenous leukemia

Organism: Homo sapiens
Source: DisGeNET, all sources
Class: Neoplastic Process

Score 0.1 to 0.3 (1):
BCR

Score below 0.1, mostly text-mined (6):
- ABL1 (ABL proto-oncogene 1, non-receptor tyrosine kinase)
- G6PD (glucose-6-phosphate dehydrogenase)
- FANCB (FA complementation group B)
- JAK2 (Janus kinase 2)
- LBR (lamin B receptor)
- MTTP (microsomal triglyceride transfer protein)

UMLS: C0279549
